PFOCR Pathways 2023
Organism: Homo sapiens
Source: Enrichr
Each entry lists genes read from a pathway figure of a published paper.

## PMC3714203 F2
Genes: BIK, DIABLO, BAD, XIAP, BID

## PMC3714205 F2
Genes: SOCS3, SOCS2, CISH, SOCS7, SOCS5

## PMC3715061 F1
Genes: SMO, PTCH2, SUFU, PTCH1, GLI2, GLI1, GLI3

## PMC3715494 F2
Genes: IST1, AKT1, AKT2, PDK1, SGK1

## PMC3715701 F1
Genes: SRC, PAK1, IRS1, CTBP1, RAC1, FYN, CDC42

## PMC3716752 F1
Genes: APC, RGS1, CD80, TNFRSF18, CTLA4, TNF, TNFRSF4, FOXP3

## PMC3717064 F1
Genes: ZAP70, LCK, SYK, LILRB1, FYN, GRB2, LAIR1, LAT

## PMC6541219 F1
Genes: PTHLH, TF, PTH, HDAC4, TRF, PDE4D, PDE3A, TRPS1

## PMC3717793 F1
Genes: CDH1, CUL1, RBX1-PS, TOB1, RBX1, SKP1, FOXO1, SKP2

## PMC3717794 F2
Genes: GLS2, TIGAR, SCO2, APAF1, BAX, MMUT

## PMC3717800 F7
Genes: BAD, ILK, PTEN, BRAF, SHE, VASP

## PMC3718392 F2
Genes: RHEB, PTEN, TSC2, TSC1, CS

## PMC3719407 F4
Genes: SMAD5, SMAD1, FSHB, SMAD7, SMAD6, BMP7, BMP6

## PMC3720859 F4
Genes: APP, MYD88, TOLLIP, LBP, TIRAP, LPP, ELK1

## PMC3721034 F2
Genes: TIGAR, SCO2, BAX, ATM, E4F1, HIPK2

## PMC3721034 F5
Genes: RNF2, RYBP, JMY, RPL26, HIPK2, PML, MDM2, RYBP-PS

## PMC3721080 F6
Genes: POR, IRS2, PRKCE, PRCD, TNF, MTOR, RS1, C2

## PMC7193283 F3
Genes: TG, PPARA, FAS, CYP7A1, CYP2E1, ABCG5

## PMC3722447 F1
Genes: SMAD3, SMAD2, TF, SMAD4, TRF, TGFBR1, TGFBR2

## PMC3723114 F1
Genes: SMAD3, SMAD2, SMAD4, LOX, GRB2

## PMC3723115 F2
Genes: SMAD3, SMAD2, SMAD5, SMAD4, SMAD1

## PMC3724356 F2
Genes: EGF, ERBB2, BCL2, EGFR, MDM2

## PMC3724648 F6
Genes: ELF1, SP1, CD70, DNMT1, ICAM1, IL2

## PMC3632562 F4
Genes: PAK1, LIMK1, RAC1, PAK3, CDC42

## PMC4822123 F8
Genes: JAG1, NOTCH2, STAT3, NOBOX, RAC1, MTOR, BMP15, GDF9

## PMC3725503 F1
Genes: RHEB, CD28, TSC2, TSC1, PDK1, RS1, KLF2

## PMC3725758 F2
Genes: NF2, FOS, RAC1, MTOR, CDC42

## PMC3725781 F1
Genes: COL1A1, BMP2, XBP1, IGF1, SOX9, RUNX2

## PMC3726314 F6
Genes: MYD88, TRAF6, IRF3, TIRAP, TLR4

## PMC3901146 F1
Genes: CASP9, SMS-PS, XIAP, CASP3, SMS, FADD, NAIP, NAIP2

## PMC7641543 F1
Genes: EGF, GSK3B, APC, IRS1, EGFR

## PMC7971856 F7
Genes: SHARPIN, MAVS, IFNB1, CGAS, TLR4

## PMC4012967 F1
Genes: SOCS3, RET, SRC, EGF, STAT3, IL6R, EGFR

## PMC6335777 F2
Genes: EEF2K, RHEB, BDNF, GAPDH-PS15, MTOR, GAPDH

## PMC3730126 F1
Genes: TG, DGAT2, IRS1, IRS2, DGAT1, LPL, UCP3

## PMC3730337 F1
Genes: APC, CDK6, CDK4, CDK2, ATM, ATR

## PMC3730427 F8
Genes: XBP1, BCL2, ATF6, EIF2S1, ATF4

## PMC3127162 F8
Genes: RAD51C, POLN, FANCD2, RAD18, TOP1

## PMC3730684 F1
Genes: VIT, SMAD2, SMAD4, SI, SMAD1, SMAD7, PDGFB

## PMC4569046 F5
Genes: TLR2, TLR1, MYD88, C5, MAL, SMURF1, TCN1

